Organism: Homo sapiens
Source: Probes & Drugs

Targets (5):
- AMPC: biochemical pActivity 6.15
- HPGD (15-hydroxyprostaglandin dehydrogenase): biochemical pActivity 4.7
- HTT (huntingtin): biochemical pActivity 6.0
- MAPK1 (mitogen-activated protein kinase 1): biochemical pActivity 4.9
- MAPT (microtubule associated protein tau): biochemical pActivity 4.75

Compound: GI-560189
